GO term: acyltransferase activity, transferring groups other than amino-acyl groups
Species: Xenopus laevis
Database: Gene Ontology annotations
Description: Catalysis of the transfer of an acyl group, other than amino-acyl, from one compound (donor) to another (acceptor).
Identifier: GO:0016747
Synonyms: transferase activity, transferring acyl groups other than amino-acyl groups
Parent terms: is a acyltransferase activity
Child terms with annotated genes: acetyl-CoA C-acyltransferase activity (8); fatty acid synthase activity (1); 3-oxoacyl-[acyl-carrier-protein] synthase activity (2); glycerol-3-phosphate O-acyltransferase activity (3); phosphatidylcholine-sterol O-acyltransferase activity (1); fatty acid elongase activity (9); carnitine O-acyltransferase activity (6); acetyltransferase activity (73); palmitoyltransferase activity (42); acylglycerol O-acyltransferase activity (16); malonyltransferase activity (3); succinyltransferase activity (6); myristoyltransferase activity (8); protein-cysteine S-acyltransferase activity (30); lipoyl(octanoyl) transferase activity (1); dihydrolipoamide branched chain acyltransferase activity (2); 1-alkenylglycerophosphoethanolamine O-acyltransferase activity (1); phosphatidylcholine-retinol O-acyltransferase activity (1); 1-acylglycerophosphocholine O-acyltransferase activity (7); retinol O-fatty-acyltransferase activity (3); sphingosine N-acyltransferase activity (8); tRNA N(6)-L-threonylcarbamoyladenine synthase activity (2); lysophospholipid acyltransferase activity (10); 1-acylglycerophosphoethanolamine O-acyltransferase activity (1); 1-acylglycerophosphoserine O-acyltransferase activity (1); protein N-acyltransferase activity (35); NAD-dependent protein lysine deacylase activity (8); palmitoleoyltransferase activity (1)
Aspect: molecular function
Evidence codes: IEA electronic annotation; ISS sequence or structural similarity

Genes annotated directly (2):
- pld3.L (phospholipase D family member 3 L homeolog): enables, ISS (has input 1-oleoyl-sn-glycerol; has input CHEBI:232394; has output (S,S)-bis-(3-oleoylglycero)-1-phosphate(1-); has output glycerol; part of positive regulation of intralumenal vesicle formation)
- mboat7.L (membrane bound O-acyltransferase domain containing 7 L homeolog): enables, ISS

Genes annotated directly: enables, IEA (77):
aanat.L, aanat.S, acaa1.L, acaa2.L, acat1.L, acat1.S, acat2.L, acat2.S, awat1.L, awat1.S, dbt.L, dbt.S, dgat1.L, dgat2.L, dgat2.S, dgat2l6.L, elp3.L, gnpat.S, gnpnat1.L, gpam.L, gpam.S, gpat3.L, gpat4.L, gpat4.S, hadhb.L,
hadhb.S, kat14.L, kat2a.S, kat2b.S, lcat.L, lipt1.L, lpcat1.S, lpcat2.S, lpcat4.L, lpcat4.S, mogat1.L, mogat2.2.L, mogat2.L, naa10.L, naa10.S, naa20.S, naa30.L, naa30.S, naa40.L, naa40.S, naa50.L, naa50.S, naa60.L, naa60.S, nat10.L,
nat14.L, nat14.S, nat8.2.L, nat8.3.L, nat8.5.L, nat8.6.S, nat8.7.S, nat8.S, nat8l.L, nat8l.S, nat9.L, nat9.S, osgep.L, osgepl1.L, oxsm.S, pigw.S, pla2g15.L, pla2g15.S, sat1.L, sat1.S, sat2.L, satl1.L, scp2.L, soat1.L, soat1.S,
soat2.S, XB5761890.S

Further genes annotated to more specific terms (128):
casd1.S cers6.L ep300.L kat6a.S ncoa1.L taf1.L sptlc2.S dlst.L sptssa.S atat1.L sirt4.L fasn.L ncoa1.S cpt1b.L sirt5.S crat.S alas1.L casd1.L nmt1.L zdhhc14.S elovl5.S elovl4.S ncoa3.S gtf2b.L agpat4.S
elovl1.L elovl2.S nmt2.L zdhhc7.L zdhhc9.L zdhhc17.S cers1.S zdhhc8.S lpcat3.S ing3.L ep300.S pdhx.S zdhhc8.L elovl2.L alas2.L cpt2.S crebbp.S crat.L zdhhc2.L cpt2.L alas2.S agpat2.S sptssa.L dnz1.L cers1.L
zdhhc3.L zdhhc24.L elovl7.S lpcat3.L zdhhc23.L zdhhc9.S sptlc1.L agpat3.L XB22062350.L zdhhc6.S sirt6.S prdx6.L kat5.L zdhhc17.L cers3.S agpat1.L elovl1.S abhd5.L sptlc3.L abhd5.S cers2.S prdx6.S pdhx.L zdhhc7.S sirt1.L
sirt5.L lrat.L zdhhc2.S zdhhc20.S sirt1.S zdhhc21.L alas1.S kat7.L cpt1al.L meaf6.S zdhhc6.L zdhhc20.L zdhhc13.L agpat1.S gtf2b.S chat.L atat1.S zdhhc21.S agpat4.L zdhhc1.S zdhhc15.L elovl5.L cers3.L zdhhc3.S agpat3.S
dlst.S gcat.L cers5.L zdhhc5.L nmt2.S sptssb.L mcm3ap.L elovl7.L mcat.L dlat.L cers5.S crebbp.L lipt2.S zdhhc16.S mcat.S gtf3c4.L porcn.L zdhhc12.L hat1.L crata.L zdhhc4.L sptlc3.S sirt6.L hat1.S sirt7.L
gcat.S ykt6.L sptlc2.L
